GO term: protein localization to chromosome, telomeric region
Species: Bos taurus
Database: Gene Ontology annotations
Description: Any process in which a protein is transported to, or maintained at, the telomeric region of a chromosome.
Identifier: GO:0070198
Synonyms: protein localisation to chromosome, telomeric region; protein localization to telomere
Parent terms: is a protein localization to chromosome
Aspect: biological process
Evidence codes: IBA biological aspect of ancestor; IEA electronic annotation

Genes annotated directly (3):
- TNKS2 (tankyrase 2): involved in, IBA; IEA
- TERF2 (telomeric repeat binding factor 2): involved in, IBA
- TNKS (tankyrase): involved in, IBA

Genes annotated directly: involved in, IEA (7):
- ATR (ATR serine/threonine kinase)
- TPP1 (tripeptidyl peptidase 1)
- ACD (ACD shelterin complex subunit and telomerase recruitment factor)
- XRCC5 (X-ray repair cross complementing 5)
- TINF2 (TERF1 interacting nuclear factor 2)
- TERF2IP (TERF2 interacting protein)
- ATRX (ATRX chromatin remodeler)
